Pathway: enalapril pharmacokinetics pathway
Species: Rattus norvegicus
Database: Rat Genome Database Pathway Ontology annotations
Description: The pathway of processing - absorption, distribution, metabolism or elimination - of enalapril, an ACE inhibitor. Genetic variations can result in changes in the availability of the drug.
Identifier: PW:0001708
Parent terms: is a ACE inhibitor pharmacokinetics pathway; is a enalapril drug pathway
Evidence codes: ISO sequence orthology

Genes annotated directly (1):
- Ace (angiotensin I converting enzyme): ISO from SMPDB
